Organism: Homo sapiens
Source: Enrichr library Rummagene signatures
Set type: gene sets mined from supplementary tables of open-access papers
Resource: https://rummagene.com/

Labelled up (604):
PTS, NDUFS5, ENOX1, PDE5A, ATP6V1D, CDK6, NME1-NME2, TCF4, REEP5, CD44, RPL30, IER3, GBP3, RPS13, ANKRD23, LDHB, CD59, CCDC80, CCNC, ZNF208, SLC51B, RPS12, ACKR3, RASSF8, NDE1,
ATP5MJ, UNC50, ZNF99, HNMT, EDDM13, KNOP1, PLD5, DKK3, JUND, STAC, RPL19, SLC36A4, OAF, PNRC1, PLAGL1, TMSB4X, CKM, RPL17, CDH6, PCDH18, USPL1, UBA5, NDUFA5, FBXO7, MYH15,
BTG2, CRIPT, RPEL1, RPS14, MAK, NOD1, IFITM3, HMGCLL1, RALGPS2, RPL34, HTRA1, SLC16A3, TMA7, DDX60, CD63, TCAIM, GJA4, ABO, APH1B, HEY2, SPINT2, RPS19, FAM227B, ANKRD1, CCDC171,
OGN, NRP1, SERF2, ZNF697, CDH12, ETS2, S100A6, IFNGR2, SNTB1, RPL26L1, TPT1, UQCR10, FGF14, TMEM184C, MB, MAP2K6, EIF3F, HRC, CCN2, CCN1, ABCC9, AGT, EPB41L2, IFITM2, SNRPF,
GATM, ASAP2, PSMA7, FBXO25, GNPDA2, URI1, ZNF91, CEBPZ, AGBL3, COL1A2, NDUFAF2, CPE, TRPC6, ARHGAP15, COL5A2, SEPTIN11, EIF2A, CMSS1, RPL12, NAALAD2, CYSLTR1, WBP11, CLN5, SULF1, SSPN,
DACH1, NHLRC3, RPS23, LRRK2, HIVEP1, GDAP1, TBC1D19, LRRC7, STOM, MYO1B, CD9, XRCC3, IL7, TUBE1, ASPN, MEF2C, MAGED2, ZNF551, MFSD6, RPL13, ITGB1, ORMDL1, ELOB, B3GALNT1, ZEB2,
TNNC1, RPL15, PDLIM3, ZC2HC1A, SH2D3C, EFHC1, TMEM179B, RIMS1, NDUFA2, PYROXD1, HRH2, GGCX, PROCR, KCND2, SEMA5B, DEPP1, HSPE1, ADAMTSL3, PSIP1, LRRC37A, EIF1, COX7A1, SPRED1, ITGB1BP1, EDNRB,
POLI, UHMK1, BBS9, MCAM, PHLDA1, SIPA1L2, LRRC37A2, FRMD3, ITM2B, LRRC8B, STING1, EIF1B, STAMBPL1, TNFRSF19, LIPI, BSG, SSR1, AEBP1, TMEM232, ERAP1, RPL37, COX7B, EEF1A1P5, FPGT, MMP16,
MRGPRF, TMA7B, MAPK10, RPS3, PAMR1, DCN, RELL1, VAMP4, RPL21, EPHA3, RPL7A, RHOBTB1, CADPS, TAGLN2, LAMA4, GBP2, ADAM33, ENC1, DONSON, RGS5, SERP1, RPS8, CCDC85B, RPL18, SGCE,
CTR9, SGCB, NRARP, FAM81A, TUBA1A, ANGPTL2, EGFLAM, SH3BP5, RPS25, IFT88, SSTR2, RAD51B, UBC, ZNF516, CAV2, BGN, PDE10A, BRSK2, ATP5F1B, UFL1, DTWD1, LHFPL6, CATSPER2, PPDPF, MUSTN1,
SEMA5A, DIS3, MYADM, PTRH2, LIN7A, COX6C, PCYOX1, HMCN1, CREBZF, THSD7B, CREB5, RNH1, TNFRSF12A, PCBP1, FAM117A, NUF2, SLC12A2, MKRN2OS, CFL2, RPS21, MYL2, COXFA4, SLC6A1, CRIP1, CPQ,
RIPOR2, MEOX2, ARL1, MTCP1, ANXA1, EFCAB6, ATP5ME, ADAM19, RECQL, MAML2, GPR176, ID3, NDUFB4, SDC2, ANGPTL4, EEF1A1, PEX2, PTN, TAF1B, COX8A, HSPA4L, ATP5F1E, CDC40, CALCRL, TMEM126B,
TPT1P8, RHOJ, FTH1, HEYL, CEP44, LZTS1, LTBP4, CCNL1, GUCY1A2, ITGA9, DNM3, TXNIP, FZD4, ERGIC2, TFPI, CYP3A5, NREP, GCC2, RPS27A, RPL8, RASGRP1, ANGPT2, LRRC37A3, PDCD1LG2, PELI2,
PDE1A, UQCRQ, CAT, ATP5F1EP2, TRPC4, ITFG2, IMMP2L, FBXL13, OST4, UBB, NALF1, OMG, F2R, MGP, GDE1, USP16, TMEM74B, ZNF607, KCNT2, STRADB, THSD7A, FAM216A, ADGRB3, COMMD2, RPLP1,
DGKI, ZNF107, RPS4X, NMD3, SYVN1, MFF, TMEM35B, RPL26, PTMA, ESR2, FXYD6P3, RPLP0P6, COL12A1, RPA3, HEPH, SLC25A3, VSTM4, ZNF213, DDX3X, NEK11, GCNT7, FMOD, SLC16A12, RAB11FIP2, FTL,
PITRM1, PSAP, CALM3, CHSY3, CCAR2, ITGA1, LRRC37B, SCN4B, SERINC3, TCAP, PDGFRB, MAP2, CHRM3, SPAG16, IDH1, RPL32, CALM1, SERINC1, ID4, SLC16A4, GLIS3, OSBPL10, COL3A1, EPHX1, AGMO,
FAM107B, PDK4, ADGRL3, CTSV, ZNF729, MAT2A, BMP5, GBP1, CXXC4, IDS, ELAPOR2, FANCL, PPFIBP2, TOMM70, DNAAF11, ARHGAP44, NPPA, CX3CL1, CD81, FSIP1, THBS1, ANKUB1, RGS6, IRF2BP2, ILK,
TM4SF1, LGALSL, LRRTM3, EPB41L4A, CILK1, HMGN3, TRAPPC2, GRID1, SPCS3, CLSTN2, FAT1, INTS6L, BHLHE40, LYRM2, ADGRG2, TUSC3, MYO1H, VIM, RPS15A, FAM3C, CD302, PDE1C, SLC2A4, PDE7B, SLIRP,
CARF, FAM162B, MAN1C1, BTG1, NME2, COXFA4L2, GUCY1B1, NDUFB7, TGFBI, SYTL2, LIN9, MMADHC, SMYD3, SLC60A2, ARHGAP6, DYNC2H1, PER3, STX17, B2M, SRSF7, OSBPL6, CPT1A, MYH7, PRDX1, TNNI3,
TCF7, NME2P1, CHCHD2, ELMOD2, ENPEP, C1D, NRG3, MDH1, PARM1, ATP2A3, DNAJC6, NELFCD, EPB41L1, SUPT4H1, GUCY1A1, TMEM273, RPLP0, ATP5PF, USP45, SMC6, PPP1CC, OSBPL3, RAB11A, NGF, KITLG,
PPM1E, MLX, XAF1, MGLL, TMEM135, HGF, G2E3, ANKRD10, MTBP, NME3, EDNRA, IHO1, PSMA2, PLCB4, ACTC1, FAM13C, CEBPZOS, RNASEK, DBI, SPARC, DENND2A, UQCRB, C1QTNF7, KLHDC8B, GRIN2A,
COPS8, TBC1D32, CBR4, PFKP, KCNC4, NACA, RPS2, PBXIP1, NXPH3, PHKG1, CC2D2A, CSRP1, RPS24, NPC1, FXYD6, DNAI4, AKNAD1, DBNDD2, NCAM2, FBXO30, UHRF2, TMEM123, RPL5, CBX3, ASTN1,
DEK, RPS9, CYGB, SLC40A1, ADAMTS12, FN1, SEC13, FKTN, MPC1, SYPL1, BANF1, SERPINI1, PPP1R14A, RORA, RPS27, CTSL, RPL23A, SEL1L, NDUFA6, ATP5MC1, DPYD, RPL36, ELK3, CHCHD2P9, P3H2,
RPL27A, SPDYE4, NCKAP5, TNC, REXO2, AOC3, FRZB, AP3M2, CRMP1, SLC3A1, OLFML1, RPE, HSPA12A, RPL35A, SUPT7L, RPL3, PSMD6, STAT4, TNFRSF11B, TRPA1, ENPP1, CPED1, PTGIR, NDUFB10, SEPTIN7,
SEC14L2, RPS3A, UFSP2, COL10A1

Gene set: PMC9842679-41421 2022 490 MOESM6 ESM.xlsx-SMC Up-Gene
Study: PMC9842679
